Isobergapten
Homo sapiens, Probes & Drugs

Targets (4):
- ALDH1A1 (aldehyde dehydrogenase 1 family member A1): biochemical pActivity 5.05
- CYP3A4 (cytochrome P450 family 3 subfamily A member 4): biochemical pActivity 4.9
- KDM4E (lysine demethylase 4E): biochemical pActivity 4.4
- MAPT (microtubule associated protein tau): biochemical pActivity 6.9
